GO term: monocyte chemotaxis
Species: Homo sapiens
Database: Gene Ontology annotations
Description: The movement of a monocyte in response to an external stimulus.
Identifier: GO:0002548
Parent terms: is a leukocyte chemotaxis; is a mononuclear cell migration; is a myeloid leukocyte migration
Aspect: biological process
Evidence codes: IBA biological aspect of ancestor; IC inferred by curator; IDA direct assay; IMP mutant phenotype; NAS non-traceable author statement; TAS traceable author statement

Genes annotated directly (25):
- CALCA (calcitonin related polypeptide alpha): involved in, IDA PMID:15248232
- CCL2 (C-C motif chemokine ligand 2): involved in, IDA PMID:12207323
- CCR1 (C-C motif chemokine receptor 1): involved in, IDA PMID:29930254
- IL6 (interleukin 6): involved in, IC PMID:10510402
- CXCL17 (C-X-C motif chemokine ligand 17): involved in, IDA PMID:25411203
- S100A12 (S100 calcium binding protein A12): involved in, TAS PMID:18443896
- PDGFB (platelet derived growth factor subunit B): involved in, IDA PMID:17991872
- DEFB104A (defensin beta 104A): involved in, IDA PMID:11481241
- CTSG (cathepsin G): involved in, IDA PMID:15210802
- GPR35 (G protein-coupled receptor 35): involved in, IDA PMID:19473985; IMP PMID:25411203
- TNFRSF11A (TNF receptor superfamily member 11a): involved in, NAS PMID:15248232
- CCL3 (C-C motif chemokine ligand 3): involved in, IC PMID:10660125; IDA PMID:10706735
- LGALS3 (galectin 3): involved in, IDA PMID:10925302; IBA
- PF4 (platelet factor 4): involved in, IDA PMID:29930254
- PTPRO (protein tyrosine phosphatase receptor type O): involved in, IMP PMID:19233845
- IL6R (interleukin 6 receptor): involved in, IC PMID:10510402
- MSMP (microseminoprotein, prostate associated): involved in, IDA PMID:24442440
- FLT1 (fms related receptor tyrosine kinase 1): involved in, IDA PMID:18079407; IDA PMID:8605350
- RPS19 (ribosomal protein S19): involved in, IDA (happens during apoptotic process) PMID:11226885
- CCL7 (C-C motif chemokine ligand 7): involved in, IC PMID:10660125
- ANXA1 (annexin A1): involved in, IDA PMID:15187149
- TNFSF11 (TNF superfamily member 11): involved in, IDA PMID:15248232
- CCL23 (C-C motif chemokine ligand 23): involved in, IC PMID:10660125
- CCL26 (C-C motif chemokine ligand 26): involved in, IDA PMID:10373330
- CCL5 (C-C motif chemokine ligand 5): involved in, IC PMID:10660125

Shown not to apply (1):
- FOLR2 (folate receptor beta): involved in, IDA PMID:25015955
